Gene set: lingual gyrus, left, striate
Species: Homo sapiens
Database: Harmonizome dataset Allen Brain Atlas Adult Human Brain Tissue Gene Expression Profiles
Set type: tissue
Association: gene-tissue associations by differential expression of gene across tissues
Measurement: gene expression by microarray

High expression (590):
DPT ITGA11 BMP8A SYCP2 FGF18 GOLGA6L1 POTEF HDAC4 VWA2 HYMAI TRERF1 MEF2A CCL1 MOGAT1 CAMK2G PLAGL1 LRRK2 GOLGA8CP BHLHE40 TENM2 ENTREP2 DPY19L2 PTGR3 STKLD1 HPSE
SGCG LYSMD4 VCX PXYLP1 ASAP1-IT1 VIPR2 SLC39A14 GK SUGP2 LMOD3 LAG3 DPP4 ATP2B2 SRL GOLGA6L9 MYL3 DCLRE1A JDP2 OR2L3 EEPD1 IGFL4 MAT2B VCX2 KIF15 EDNRA
PDS5B STX19 PXDNL VSTM2A RHBDL3 STOX2 NIM1K PTGIS LAMA3 SLC4A9 HIVEP2 OR2L2 LRRC28 OXGR1 MAP3K13 SLC25A12 CRHR2 GPCPD1 TRPC3 SACK1D BMP8B CEMIP TMEM127 GOLGA2P3Y P4HTM
LITATS1 CHGA TRIM54 GPR161 IFT172 GLB1L3 AMMECR1 CNTN5 CMYA5 SOST DPY19L2P2 DDHD2 IL7R CAMTA1 SLC25A25 MIAT PRMT7 PXDN MYBBP1A GABRA1 RCN3 ANAPC4 TPTE2P6 CNTNAP5 PCNT
SLC25A37 PCDH7 JAK2 CNNM1 BID NCKIPSD CTNNAL1 LOC200726 GOLGA6L5P VSTM1 TRAF7 ANKRD16 MIS18BP1 RAI1 KIF5A ETV4 IGFBP2 VWDE DDX28 LMTK2 KIAA1217 LOC283788 PARM1 LOC100294362 DPP8
SLC44A5 DCTN1-AS1 NAALAD2 ARHGEF7 POU6F2 NEGR1 PLEKHA6 PPL NCOA3 STAC2 SERTAD4 SLC16A7 IGFL2 MOSMO TBX1 HEXIM1 BEAN1 C1RL SLC24A4 NECAB3 ZBTB21 ANKRD62 SLITRK3 GRHL2 OR2L13
PRMT8 PTCHD4 SKIDA1 PPARD AKAP7 TAS2R10 ICA1 LOC100133150 STK36 MTHFR NPHP4 FBLN7 MRPL16 SCN10A TRAM2 PIGL DLG5 TSPAN13 GCC2 AFAP1-AS1 CAMTA2 POU6F1 IDE MICA TSHZ1
PRRT3 BRINP1 PTTG2 SV2A GOLGA1 MATN4 SLC25A36 SPAG6 PTTG1 PTTG3P PRB2 KIF5C TRIM44 CD177 PAPSS2 PLEKHA5 GOLGA8O MIX23 SYT6 PPP3CC BICDL1 PDIA5 OSBP2 BTBD8 TMEM215
FBXO46 LOC730234 LINC01102 DHX33 KREMEN1 GREB1 TNNI3K CYFIP1 FMN2 SLC38A11 NKAPL FOXP1 ERC2-IT1 CUX1 EP400 MRPL33 FAM217B CORO6 RB1CC1 CAPN14 EFNA5 MTR SLC12A8 ASB13 STX6
TTC39C KRTDAP NR3C2 OR2L8 MDH1 IL6R GSAP N4BP2L1 OR2AK2 EYA4 PTGS1 SPTSSB KIF7 UNC13B CENPBD1P PDE4A HECW1 GSTA3 ST3GAL6 SCN1A NUF2 ALOX12P2 PARP11 EXTL2 CCDC40
SLC12A5 TCAF2 ANKH MTUS2 PRINS INSM2 TRMT2B TIAM2 OSBPL6 BCOR FAM216A KCNMB3 PCDH11Y CDC42EP3 RORB PNMA3 PPP2R2B DSCAM LUZP1 TAFA2 PRB1 LINC00552 ATP8B1 PDZRN3 ZSCAN12
PCDH11X RTKN2 BBS1 FBXO33 OXCT2 STRBP LOC728743 MED9 C17orf100 PDP1 ENTPD4 SEPTIN7P2 DUSP8 ELFN1 JAKMIP2 BMAL1 PLEKHH2 ABCB10 NTNG1 HTR1F TTC28 OLFML2A COX7A1 MCRS1 CNST
BBS7 PJVK COXFA4 DLGAP2 SLC45A4 KCNAB3 SCN1B MSRB3 SDR16C5 RERE TBCC RABL2A DCBLD2 MDGA2 MIR600HG ZYX IMPA1 EMX1 BOD1L1 POTED TUBGCP5 LRP5L UBE2Q2P1 LRRC4C TBR1
ANKRD37 NPY2R PRR4 SCRT1 SOCS2 EIF4A2 FAM13B CRTAC1 TRHDE DRC4 COQ10B NR2F1 NIPAL2 TDRD1 PKNOX2 FGF13 RHOV MIR31HG RAB11FIP2 TCOF1 FAXC MUM1 SLU7 DTWD2 ACSL6
NFYC DNAJC5G KCNIP2 SLC29A1 SH3RF2 HRC MCF2L2 GSTT2 ING1 ATP2B3 ZSCAN31 WDR19 ATG14 SEMA3E GLS2 SEMA6D LOC256374 BCL3 SEMA7A NME5 RAD54B KCNT1 FYRD1 RGS7 PKD2L2
YOD1 MYT1L PATE2 HS3ST4 FCRLB L3MBTL3 SSX2IP FSTL1 THYN1 WDPCP KIF16B RFPL1 SMIM13 LOC493754 DHX35 RAB40C CARD9 RP9 KLHL42 N4BP3 CUX2 OVGP1 GNL3 LRRC4 BIN3
ZBTB43 RMC1 CMKLR1 NAP1L2 PLXDC1 TACC1 CKAP5 ZMAT4 CICP22 LOC100128108 GALR1 TTC21A RGPD4 LOC100287869 OSBPL5 ARL4C LOC100131943 PRH2 CDYL PLEKHM2 ARC SERGEF KRTAP5-AS1 TBC1D1 EGR1
CEP152 WDR4 ANTXR2 TTC9 EIF4E1B SLC25A5-AS1 FGF12 ANKRD34C PRDM8 UBP1 ZNF385B LINC00515 ARMCX4 FAM20C KBTBD8 GLS TAF4B FOXK1 NFAT5 FAM209A CTSA ACSL3 EMILIN3 TBC1D30 KAT2A
KNG1 KCNH4 LOC401357 MKNK1 TAS2R9 FNDC4 GDPD1 RASD2 PGBD4 LTV1 ADAM32 MAFB IFT43 NCOR2 ECM1 TSC22D1 RPL23AP64 CFHR4 PTPRD RSPO2 GSTA1 MYO19 SLC30A7 CNOT8 GAS7
PHYH MYO15A TTBK1 ETV6 ROCK2 KLHDC1 PTH1R LINC00342 ROR2 PIN4P1 NOP2 ERLEC1P1 SLC9A1 MPP1 CHERP VPS36 MNT ATP13A3 MAEL BRSK1 SYN3 SLC5A6 NR2F1-AS1 EFR3A MGC16025
ARHGEF18 CDKN2C ATG16L1 RBM20 FAM135A TSNAX UNC5CL LYRM7 RCVRN FASTKD3 MAMDC2 ACSBG2 FAM110A BMERB1 TSHZ3 MYOZ2 PCDHB12 LOC154761 CFAP69 TSPYL1 PRMT9 CAMSAP2 MOSPD1 PRPS2 MTFP1
ITGB3 CRLS1 DMKN CHIC1 TRPM2 AIFM3 CEACAM7 ABHD13 GABRG2 CD163L1 ZNFX1 CCDC146 TTC29 LOC254028 FBXO9 GABRG3 NR1D1 HERC2 SLC24A2 IL36B FAM3C SPIDR OPRL1 CELSR2 TNNC2
SSBP2 RBM15B UBE2D1 SETD7 IER5 WFDC2 HR PNKD ANKS1A CBX7 RACGAP1 DEFA3 SPAG5 ANKRD18DP CPEB3 SLC23A2 ACTR1B CLEC16A NFKBIA DYNC2I1 RP9P RABL2B DOCK3 PEBP1 AOPEP
CA7 DBF4 SRPK1 CAB39L GTF3A ZBTB38 FLRT3 TNF STARD9 AVPI1 NLRP3 RFPL3 NT5M PLAU RASA3

Low expression (518):
SLA, SYT9, TACR2, FGGY, NSMCE1, ZCCHC12, POLR2L, LPL, ACSM5, ROBO1, ZDHHC12, CNN3, SPATC1L, ALDH9A1, OAZ3, HSD17B14, TIMM8B, C1S, SULF2, IL33, MGST1, ARHGAP12, SLC19A1, MAPK3, SERPINI2,
SNX2, LRRC36, FXR1, UBA52, IKZF5, ZNF572, TRIM27, PSME1, NKAIN4, PPDPF, KCTD12, PKIB, ZNF285, SGCB, IFI27L2, PCBD1, APOM, CAPSL, ZNF219, APOO, HSBP1, TUBB2B, AMIGO2, TMEM238, S100A13,
C11orf65, OTOS, TWIST2, SKAP1, FLJ38379, TXNRD3, PLD6, TYMP, IL17RD, FXYD1, DSEL, ZFP69, JMJD1C-AS1, ECHDC3, MIR99AHG, EPHX1, NAGK, ICAM3, OBSCN, MOCOS, CD83, ONECUT1, CBLN1, RAVER2, ZMAT1,
MTARC1, SWI5, CIB2, MESD, RABL3, AK3, LOC149351, TLL1, AHNAK, H2AC6, GINS2, STK17A, ETFB, AK7, CAPG, DLEU1, APRT, PPP4R4, POLR2J, DNAJC3, PEA15, DIAPH3, C6orf52, LINC00260, ASS1,
RTP5, TMEM52, PLPP4, CEBPA, APOE, TRMT61A, ZNF350, CBFB, IL17RB, CCDC148, SSR4, FERMT2, CPNE2, DDAH2, SERF2, LOC440934, PPARA, LYPLAL1, LETR1, ARFGEF3, STX2, GATM, VBP1, S100A16, ANKRD6,
HCK, ITGB7, FABP1, LINC00977, SUGCT, AK4, URI1, NECTIN2, LRRC3B, SLC7A3, COMMD6, ARHGEF40, LOC642852, SPNS3, FABP5P3, NELFE, KLK10, BCHE, ARRB1, ZNF229, NHERF1, PCED1B, CCDC166, CKLF, MGME1,
DUSP13B, TMX1, CYB5R1, KIF26B, PDE6H, LOC392145, EFEMP1, DENND2D, TIGD4, TMT1A, ARHGAP5-AS1, FCGBP, TRIL, SARDH, ZNF845, KPNB1, HEBP1, CCDC112, MESP2, NDST4, NFATC1, SNTB1, RRAGB, FGFR1, RIT1,
SLC39A6, MTSS2, CAPZA1, EGF, CD63, SFMBT2, TRIM6, PYDC1, RSPH14, DUSP9, SNAI2, SLC25A1, PRDX4, RENBP, SYNRG, ZNF816, ZNF701, LPAR4, KIF12, EDNRB, GARIN1A, CD99P1, TMEM256, BCL2L13, LCN12,
DAPL1, CEBPA-DT, TRIP6, PHPT1, MLC1, ZNF480, ALKBH7, GALR2, ZNF844, PPIB, BCL6, ARHGAP23, SMARCD3, CHAC2, HINT2, GRB10, PLIN5, SOX9-AS1, WBP1, LOC79999, TPO, ACOX2, PROCA1, OARD1, SPI1,
PDGFB, ASCL2, BRD7, LINC00938, RUBCNL, SDF2L1, ACSF2, RAB29, SERHL, CCSER2, PCED1A, TSPAN18, NRL, DHH, FNBP1L, ARSD, TBCA, TMSB4XP8, SAMD9L, ETNPPL, SUMF1, KRT9, MRPL23, CCNB3, FZD1,
SPMIP8, IPO8, CACNA1H, MARCHF8, KCNN3, TLR2, GTF2F2, CFAP68, SOX3, DENND2B, CD33, S1PR1, SPTSSA, CLDND2, NDRG2, RCN1, TMEM176A, GSG1, FABP5, SIGLEC10, SPRYD4, EFR3B, SLC2A10, TDRD5, TAF9B,
RNF7, GPC6, COG5, BARHL2, STK32B, WFDC1, MDGA1, MSH5, PTPN6, TLR3, CREB3, PHKG1, LCE3B, MYL5, LOC391722, CROT, NADK2, TNFRSF13C, CHRNA4, SELENON, BCL7C, LOC390705, AXL, TP53, DPH5,
B3GALT5-AS1, FZD9, SDE2, RHPN2P1, GPRIN2, PGM5-AS1, LPAR5, WTIP, UNC93B5, RHPN2, EIF6, SGPP2, MCUR1, KNCN, CHDH, TH, TLR7, MEGF10, SULT1C4, TMEM176B, KYNU, RNASE4, PTCHD1, LOC100133211, SLX9,
CRB2, ZNF765, GLIPR2, TESMIN, RPH3AL, TMEM185B, CPLANE2, PTGER1, C3orf70, NANOS1, GRTP1, CALB2, TMEM182, DCAKD, TUBA3D, RTRAF, PRDX1, RDH14, PCOTH, SYTL4, TFDP2, DNAJA4, PLSCR4, MYH15, SASH3,
ZAP70, ROM1, FAAH, CLNS1A, MAGIX, PPP2R3B, SPMIP4, TMEM258, HCST, TMEM167A, DHRSX, RAB8A, CD302, CYP11A1, KANK1, CYP24A1, EPHX2, FBXO2, GINM1, CHRM5, RGPD8, RGS18, TCEA3, C3orf52, KLK5,
AKR7A3, RBP1, IGFBP1, CARD11, DNAH12, PPP2R1B, PTCH1, TTC38, GPT, HOXC12, RPL39, IL4I1, PYGL, AIFM2, MMGT1, ZDHHC14, CADM1, ACTG1P4, DDO, FCGR3B, ALOX15B, DNM1P46, MYORG, KLK12, TRAF3IP2,
RNASEH2A, GSTM2P1, SLC2A4RG, STT3B, SCIN, FABP7, ORAI1, IGSF10, PLPP3, CDC45, TMC8, LOC100131294, CETN3, GPR39, TRAPPC5, OR8G2P, ACADVL, ARHGAP28, GPD1, MNX1, EPS8, HKDC1, AKNA, VANGL2, LAMTOR4,
SCPEP1, PLXNA3, MAPKAPK3, IL22RA2, NSFL1C, GIP, HACD1, FOLR1, AKAP14, OPRM1, AAMDC, OBSCN-AS1, PRKACG, MANF, WFS1, HTR2C, SH3PXD2B, OSR2, NFE2, PEX10, CUEDC1, NOPCHAP1, CYP2J2, GTF2IRD2P1, XRCC3,
TPH1, ZNF93, GAL3ST4, PNRC2, EMP3, INO80B, PIGP, PLD2, SLC16A8, TIMP1, LTC4S, SLC30A2, FMC1, PIGF, GSTM2, RHOD, SMIM30, LCP1, MRPS16, ALDH3A2, PAXIP1-AS2, ZNF177, SLC38A12, ALOX5AP, KCNK13,
SPATA31E1, VAT1, AIRE, LGALS7, S100B, SPATA13, ALDH6A1, NFE2L2, FOXN3-AS1, MAML2, GPR143, COL22A1, ARIH2OS, NCAM1, VAV1, PKIA, MASP1, DAND5, EXOC5, TSC22D4, DOCK9, ELANE, TMEM102, MANEAL, CUTC,
TDRKH, SFRP1, APOBR, SAMD4A, TEAD1, CANT1, HADHB, SHOX, BANF1, LYRM2, RFPL4A, MRPL42, SLC16A9, PCBD2, S100A14, ASPG, EIF5A, TSPAN4
